Pathway: CDC42 signaling events
Species: Rattus norvegicus
Database: NCI-Nature Pathway Interaction Database, Enrichment Map gene sets
Note: members projected from human orthologs

Genes (65):
Actr2, Actr3, Apc, Arhgdia, Arhgef6, Arhgef7, Arpc1b, Arpc2, Arpc3, Arpc4, Arpc5, Atf2, Baiap2, Bcar1, Braf, Cbl, Cdc42bpa, Cdh1, Cfl1, Ctnna1, Ctnnb1, Diaph3, Dlg1, Enah, Eps8,
Exoc7, F2rl2, Gsk3b, Hes5, Hras, Iqgap1, Iqgap3, Jun, Limk1, Limk2, Map2k3, Map2k4, Map2k6, Map2k7, Map3k1, Map3k11, Mapk1, Mapk14, Mapk3, Mapk8, Mapk9, Mtor, Myl2, Pak1, Pak2,
Pak4, Pard6a, Pax6, Pik3r1, Pld1, Prkce, Prkcz, Rac1, Raf1, Septin2, Src, Tiam1, Tnk2, Vav2, Yes1
